Organism: Homo sapiens
Source: Probes & Drugs

Targets (4):
- CTSB (cathepsin B): covalent
- CTSK (cathepsin K): covalent
- CTSL (cathepsin L): covalent; biochemical pActivity 5.6
- CTSS (cathepsin S): covalent; biochemical pActivity 5.7

Compound: PD224638
